Organism: Drosophila melanogaster
Source: FlyBase phenotype annotations (phenotypic class, or the anatomical structure affected)

Genes whose perturbation gives this phenotype (1):
- pck (pickel): pck<VE896> PMID:14536062

Phenotype: embryonic dorsal trunk
